Organism: Mus musculus
Source: Gene Ontology annotations
Aspect: molecular function
Evidence codes: IEA electronic annotation; ISO sequence orthology

Genes annotated directly (1):
- Bak1 (BCL2-antagonist/killer 1): enables, IEA; ISO

GO term: porin activity
Enables the transfer of substances, sized less than 1000 Da, from one side of a membrane to the other. The transmembrane portions of porins consist exclusively of beta-strands which form a beta-barrel. They are found in the outer membranes of Gram-negative bacteria, mitochondria, plastids and possibly acid-fast Gram-positive bacteria.
Identifier: GO:0015288
Synonyms: porin
Parent terms: is a wide pore channel activity
